# cell-cell junction

Organism: Mus musculus
Source: Gene Ontology annotations
Aspect: cellular component
Further genes annotated only to more specific terms: 357
Evidence codes: IBA biological aspect of ancestor; IDA direct assay; IEA electronic annotation; IMP mutant phenotype; ISO sequence orthology; ISS sequence or structural similarity; TAS traceable author statement

A cell junction that forms a connection between two or more cells of an organism; excludes direct cytoplasmic intercellular bridges, such as ring canals in insects.

Genes annotated directly (150):
- Actn4 (actinin alpha 4): located in, IDA PMID:18332111
- Actr3 (ARP3 actin-related protein 3): located in, IDA PMID:23793062; ISO; IEA
- Adam17 (a disintegrin and metallopeptidase domain 17): colocalizes with, IEA; ISO
- Add3 (adducin 3): located in, IDA PMID:1864459
- Adgrl3 (adhesion G protein-coupled receptor L3): is active in, IBA | located in, IDA PMID:22405201
- Afdn (afadin, adherens junction formation factor): located in, IDA (part of mammary gland epithelial cell) PMID:18604197; IDA PMID:23990464; IEA; ISO
- Ahnak (AHNAK nucleoprotein): located in, ISS PMID:8408266
- Akt1 (Akt serine/threonine kinase 1): located in, IDA PMID:23793062
- Amtn (amelotin): is active in, IBA | located in, IDA PMID:16787391; ISO; IEA
- App (amyloid beta precursor protein): located in, IDA PMID:23793062
- Aqp3 (aquaporin 3): located in, IDA (part of epithelial cell) PMID:12042359; IEA; ISO
- Aqp4 (aquaporin 4): located in, IDA PMID:12673830; IDA PMID:18718702
- Arhgef6 (Rac/Cdc42 guanine nucleotide exchange factor 6): located in, IDA PMID:23793062
- Cadm1 (cell adhesion molecule 1): located in, IDA PMID:12826663; IDA PMID:22512338
- Cadm3 (cell adhesion molecule 3): located in, IDA PMID:15893517
- Capza1 (capping actin protein of muscle Z-line subunit alpha 1): located in, IDA PMID:23793062
- Carmil2 (capping protein regulator and myosin 1 linker 2): located in, IDA PMID:23793062
- Cask (calcium/calmodulin dependent serine protein kinase): is active in, IBA | located in, IDA PMID:18664494; IEA; ISO | part of, IDA PMID:18664494
- Cd2 (CD2 antigen): located in, IDA PMID:23793062
- Cd2ap (CD2-associated protein): located in, IDA PMID:23793062
- Cd3e (CD3 antigen, epsilon polypeptide): located in, IDA PMID:23793062
- Cd53 (CD53 antigen): located in, IDA PMID:22847234
- Cdc42 (cell division cycle 42): located in, IDA PMID:23793062
- Cdc42bpb (CDC42 binding protein kinase beta): located in, ISS
- Cdh1 (cadherin 1): located in, IDA (part of epithelial cell) PMID:11511678; IDA PMID:15084279; IDA PMID:15195140; IDA (part of early embryonic cell (metazoa); part of embryo) PMID:17138661; 18 more
- Cdh2 (cadherin 2): located in, IDA (part of cardiac muscle cell; part of heart) PMID:21296051; IDA (part of fibroblast) PMID:24338362; IDA PMID:26750727; IEA; 1 more
- Cdh5 (cadherin 5): located in, IDA PMID:15861137; IDA (part of blood vessel endothelial cell; part of blood vessel endothelium) PMID:21884682; IEA; ISO; 1 more
- Cfl1 (cofilin 1, non-muscle): located in, IDA PMID:23793062
- Cldn1 (claudin 1): located in, IDA (part of cerebral blood vessel) PMID:12734665
- Cldn18 (claudin 18): located in, IDA PMID:29400695
- Cldn3 (claudin 3): located in, IDA (part of cerebral blood vessel) PMID:12734665; IEA; ISO
- Cldn5 (claudin 5): located in, IDA (part of cerebral blood vessel) PMID:12734665; IEA; ISO
- Col13a1 (collagen, type XIII, alpha 1): located in, IDA (part of cardiac muscle cell) PMID:11470398
- Coro1a (coronin, actin binding protein 1A): located in, IDA PMID:23793062
- Csk (c-src tyrosine kinase): located in, IDA PMID:15861137
- Ctnnb1 (catenin beta 1): located in, IDA (part of morula cell) PMID:12181493; IDA PMID:14597196; IDA (part of epithelial cell; part of submandibular gland primordium epithelium) PMID:18816447; IDA PMID:20089884; 7 more
- Ctnnd1 (catenin delta 1): located in, IDA PMID:23990464; ISO
- Cxadr (coxsackie virus and adenovirus receptor): located in, IDA PMID:16678988; ISO
- Cxcr4 (C-X-C motif chemokine receptor 4): located in, IDA PMID:23793062
- Dag1 (dystroglycan 1): located in, IDA PMID:23793062
- Dbn1 (drebrin 1): located in, IDA PMID:15084279; ISO
- Def6 (differentially expressed in FDCP 6): located in, IDA PMID:23793062
- Des (desmin): is active in, IBA | located in, IDA PMID:24532688
- Dlg3 (discs large MAGUK scaffold protein 3): located in, IDA (part of embryo endoderm) PMID:21920314; IDA (part of embryo mesoderm) PMID:21920314
- Dsg1a (desmoglein 1 alpha): colocalizes with, ISO | located in, ISO
- Dsg1b (desmoglein 1 beta): colocalizes with, ISO | located in, ISO
- Dsg1c (desmoglein 1 gamma): colocalizes with, ISO | located in, ISO
- Dsg3 (desmoglein 3): located in, IDA PMID:9166409; ISS; IEA; ISO
- Dsp (desmoplakin): located in, IDA PMID:19001636; IDA PMID:27097650; IDA (part of trophectoderm) PMID:9864371; IDA (part of epiblast) PMID:9864371; 2 more
- Epb41l3 (erythrocyte membrane protein band 4.1 like 3): is active in, IBA | located in, ISS; ISO
- Eppk1 (epiplakin 1): located in, IDA PMID:23599337; IEA
- Fabp7 (fatty acid binding protein 7, brain): located in, IDA PMID:25433207
- Fgfr4 (fibroblast growth factor receptor 4): colocalizes with, ISS; ISO
- Flrt1 (fibronectin leucine rich transmembrane protein 1): located in, IDA PMID:16872596; IDA PMID:20421966
- Flrt2 (fibronectin leucine rich transmembrane protein 2): located in, IDA PMID:16872596
- Flrt3 (fibronectin leucine rich transmembrane protein 3): located in, IDA PMID:16872596; IDA PMID:22405201
- Fndc1 (fibronectin type III domain containing 1): located in, ISO PMID:19723622
- Frs2 (fibroblast growth factor receptor substrate 2): is active in, IBA | located in, IDA PMID:23782834
- Fzd4 (frizzled class receptor 4): located in, IDA PMID:15195140
- Gja1 (gap junction protein, alpha 1): located in, IDA PMID:15084279; IDA (part of macrophage) PMID:15331634; IDA (part of cardiac muscle cell; part of atrium cardiac muscle) PMID:21296051; IEA; 1 more
- Gjb3 (gap junction protein, beta 3): located in, IDA PMID:7889986
- Grb2 (growth factor receptor bound protein 2): located in, IDA PMID:23793062
- Heg1 (heart development protein with EGF-like domains 1): located in, IDA PMID:19151727; IEA; ISO
- Hepacam (hepatocyte cell adhesion molecule): is active in, IBA | located in, IEA
- Hpn (hepsin): located in, IMP (part of spiral ganglion neuron) PMID:17620368
- Iqgap1 (IQ motif containing GTPase activating protein 1): located in, IDA (part of mammary gland epithelial cell) PMID:18604197
- Iqgap3 (IQ motif containing GTPase activating protein 3): located in, IDA (part of mammary gland epithelial cell) PMID:18604197
- Itga4 (integrin alpha 4): located in, IDA (part of chondrocranium cartilage condensation) PMID:23610556
- Itga5 (integrin alpha 5 (fibronectin receptor alpha)): colocalizes with, IEA; ISO
- Itgal (integrin alpha L): located in, IDA PMID:23793062
- Itk (IL2 inducible T cell kinase): located in, IDA PMID:23793062
- Jam3 (junction adhesion molecule 3): located in, IDA (part of spermatid; part of testis) PMID:15372036; IDA PMID:16093349; IDA PMID:17099249; IDA (part of eye photoreceptor cell; part of retina) PMID:17853450; 3 more
- Jcad (junctional cadherin 5 associated): located in, IDA (part of blood vessel endothelial cell; part of blood vessel endothelium) PMID:21884682; IEA
- Jup (junction plakoglobin): located in, IDA PMID:12847106; IDA (part of epithelial cell; part of submandibular gland primordium epithelium) PMID:18816447; IDA (part of cardiac muscle cell; part of heart) PMID:21296051; ISO; 1 more
- Kirrel1 (kirre like nephrin family adhesion molecule 1): is active in, IBA | located in, IDA PMID:21306299; ISO; IEA
- Kirrel2 (kirre like nephrin family adhesion molecule 2): is active in, IBA | located in, IDA PMID:21306299; IDA PMID:26324709
- Kit (Kit proto-oncogene receptor tyrosine kinase): located in, IDA PMID:23284756
- Krt8 (keratin 8): located in, IDA (part of intestinal epithelial cell) PMID:23266329
- Lama1 (laminin, alpha 1): located in, IDA (part of tibialis anterior) PMID:19319192; IDA PMID:19531352; IDA PMID:20123909; IDA (part of skeletal muscle tissue) PMID:21131290
- Lat (linker for activation of T cells): located in, IDA PMID:23793062
- Lck (lck proto-oncogene, Src family tyrosine kinase): located in, IDA PMID:23793062
- Lcp2 (lymphocyte cytosolic protein 2): located in, IDA PMID:23793062
- Lims1 (LIM and senescent cell antigen-like domains 1): is active in, IBA | located in, ISO
- Lin7b (lin-7 homolog B, crumbs cell polarity complex component): is active in, IBA | located in, ISO
- Lin7c (lin-7 homolog C, crumbs cell polarity complex component): is active in, IBA | located in, ISO; IEA
- Magi3 (membrane associated guanylate kinase, WW and PDZ domain containing 3): is active in, IBA | located in, IDA PMID:15195140
- Micall2 (MICAL-like 2): located in, IDA PMID:18332111
- Mlc1 (megalencephalic leukoencephalopathy with subcortical cysts 1 homolog (human)): located in, IDA (part of astrocyte) PMID:15367490; IEA
- Myh2 (myosin, heavy polypeptide 2, skeletal muscle, adult): located in, IDA PMID:23793062; ISO
- Mylk (myosin, light polypeptide kinase): located in, IDA PMID:23793062
- Ncam1 (neural cell adhesion molecule 1): located in, IDA PMID:23284756
- Nck1 (non-catalytic region of tyrosine kinase adaptor protein 1): located in, IDA PMID:23793062
- Nectin2 (nectin cell adhesion molecule 2): located in, IDA PMID:15660130; IDA (part of ciliary epithelium) PMID:15728677; IEA; ISO
- Nectin3 (nectin cell adhesion molecule 3): located in, IDA PMID:12759359; IDA PMID:15660130; IDA PMID:23990464
- Ngfr (nerve growth factor receptor (TNFR superfamily, member 16)): located in, IDA PMID:21300049
- Ocln (occludin): located in, IDA (part of cerebral blood vessel) PMID:12734665; IDA (part of epithelial cell; part of stomach epithelium) PMID:16365161; IDA (part of epithelial cell; part of metanephros epithelium) PMID:16365161; IDA (part of epithelial cell; part of small intestine epithelium) PMID:16365161; 2 more
- P2rx7 (purinergic receptor P2X, ligand-gated ion channel, 7): located in, IDA (part of macrophage) PMID:15331634
- Pacsin2 (protein kinase C and casein kinase substrate in neurons 2): located in, IDA PMID:23793062
- Pard3 (par-3 family cell polarity regulator): located in, IDA (part of skin) PMID:15775979; ISS; ISO; IEA
- Pcdh1 (protocadherin 1): located in, TAS PMID:8575755
- Pcdh12 (protocadherin 12): located in, IDA (part of glycogen accumulating cell; part of extraembryonic component) PMID:16269175; IDA PMID:9651350
- Pcdhb12 (protocadherin beta 12): located in, IDA PMID:8575755
- Pcdhga12 (protocadherin gamma subfamily A, 12): located in, IDA PMID:15347688
- Pcdhgc3 (protocadherin gamma subfamily C, 3): located in, TAS PMID:8575755
- Pdxp (pyridoxal (pyridoxine, vitamin B6) phosphatase): located in, IDA PMID:23793062
- Pik3r1 (phosphoinositide-3-kinase regulatory subunit 1): located in, IDA PMID:23793062
- Pikfyve (phosphoinositide kinase, FYVE type zinc finger containing): located in, IDA PMID:23793062
- Pkd2 (polycystin 2, transient receptor potential cation channel): colocalizes with, IDA PMID:15843396
- Pkp2 (plakophilin 2): located in, IMP (part of cardiac muscle cell; part of heart) PMID:15479741; IDA (part of cardiac muscle cell; part of heart) PMID:21296051; IEA; ISO
- Pkp3 (plakophilin 3): located in, IDA PMID:26173741
- Plcg1 (phospholipase C, gamma 1): located in, IDA PMID:23793062
- Plekha7 (pleckstrin homology domain containing A7): located in, IDA PMID:23990464; IEA
- Plekhg5 (pleckstrin homology and RhoGEF domain containing G5): located in, IDA PMID:21543326
- Prkcd (protein kinase C, delta): located in, IDA (part of 4-8 cell stage embryo) PMID:10882525
- Prkcg (protein kinase C, gamma): located in, IDA PMID:23793062
- Prkch (protein kinase C, eta): located in, IDA PMID:23793062
- Prkd1 (protein kinase D1): located in, IDA (part of 4-8 cell stage embryo) PMID:10882525
- Ptk7 (PTK7 protein tyrosine kinase 7): located in, IDA (part of inner ear) PMID:20215345; IEA; ISO
- Ptpn6 (protein tyrosine phosphatase, non-receptor type 6): located in, IDA PMID:23793062
- Ptprm (protein tyrosine phosphatase receptor type M): is active in, ISO | located in, IEA; ISO
- Pxn (paxillin): is active in, IBA | located in, ISO
- Rab13 (RAB13, member RAS oncogene family): located in, IDA PMID:11025210
- Rapgef2 (Rap guanine nucleotide exchange factor (GEF) 2): located in, ISS
- Rho (rhodopsin): located in, IDA PMID:23793062
- Scrib (scribbled planar cell polarity): is active in, ISO | located in, ISS; ISO; IEA
- Sgca (sarcoglycan, alpha (dystrophin-associated glycoprotein)): located in, IDA (part of musculature) PMID:19531352
- Sh3kbp1 (SH3-domain kinase binding protein 1): located in, IDA PMID:23793062
- Shroom2 (shroom family member 2): located in, IDA PMID:17666436
- Skap1 (src family associated phosphoprotein 1): located in, IDA PMID:23793062
- Slc2a2 (solute carrier family 2 (facilitated glucose transporter), member 2): located in, IDA PMID:11287626; IDA PMID:17928203
- Specc1l (sperm antigen with calponin homology and coiled-coil domains 1-like): located in, IDA PMID:26787558
- Stx2 (syntaxin 2): located in, IDA (part of metanephros) PMID:11702001
- Sv2a (synaptic vesicle glycoprotein 2a): located in, IDA (part of neuron; part of hippocampus) PMID:12074840
- Tec (tec protein tyrosine kinase): located in, IDA PMID:23793062
- Themis (thymocyte selection associated): located in, IDA PMID:23793062
- Tjp1 (tight junction protein 1): located in, IDA (part of embryo) PMID:18423437; IDA PMID:20089884; IDA PMID:20473291; IDA PMID:22512338; 6 more
- Tjp2 (tight junction protein 2): located in, IDA (part of cortical collecting duct) PMID:25486565; IDA PMID:26609154
- Tjp3 (tight junction protein 3): located in, IDA (part of cortical collecting duct) PMID:25486565; ISO
- Tmem47 (transmembrane protein 47): is active in, IBA | located in, IDA (part of podocyte; part of metanephros) PMID:17195181
- Trpc4 (transient receptor potential cation channel, subfamily C, member 4): colocalizes with, IEA; ISO
- Twf1 (twinfilin actin binding protein 1): located in, IDA PMID:12807912
- Usp53 (ubiquitin specific peptidase 53): is active in, IBA | located in, IDA PMID:26609154
- Vangl2 (VANGL planar cell polarity 2): located in, IDA PMID:15195140; IDA (part of auditory hair cell; part of cochlea) PMID:17433286; IDA (part of comma-shaped body) PMID:20534871; IDA (part of cochlea) PMID:25605782
- Vav1 (vav guanine nucleotide exchange factor 1): located in, IDA PMID:23793062
- Vcl (vinculin): located in, IDA PMID:14657280; IDA PMID:22984613; ISO
- Was (Wiskott-Aldrich syndrome): located in, IDA PMID:23793062
- Wasf2 (WASP family, member 2): located in, IDA PMID:23793062
- Xirp2 (xin actin-binding repeat containing 2): located in, IDA PMID:37294664
- Yap1 (yes-associated protein 1): located in, IDA PMID:29400695
- Zap70 (zeta-chain (TCR) associated protein kinase): located in, IDA PMID:23793062

Genes annotated directly: is active in, IBA (20):
- Lpxn (leupaxin)
- Mpp2 (membrane protein, palmitoylated 2 (MAGUK p55 subfamily member 2))
- Lims2 (LIM and senescent cell antigen like domains 2)
- Pdzd11 (PDZ domain containing 11)
- Perp (PERP, TP53 apoptosis effector)
- Mpp3 (membrane protein, palmitoylated 3 (MAGUK p55 subfamily member 3))
- Mpp1 (membrane protein, palmitoylated)
- Lin7a (lin-7 homolog A, crumbs cell polarity complex component)
- Mpp7 (membrane protein, palmitoylated 7 (MAGUK p55 subfamily member 7))
- Epb41 (erythrocyte membrane protein band 4.1)
- Dchs2 (dachsous cadherin related 2)
- Tgfb1i1 (transforming growth factor beta 1 induced transcript 1)
- Magi2 (membrane associated guanylate kinase, WW and PDZ domain containing 2)
- Epb41l2 (erythrocyte membrane protein band 4.1 like 2)
- Frmd6 (FERM domain containing 6)
- Epb41l1 (erythrocyte membrane protein band 4.1 like 1)
- Kirrel3 (kirre like nephrin family adhesion molecule 3)
- Nphs1 (nephrosis 1, nephrin)
- Pals2 (protein associated with LIN7 2, MAGUK family member)
- Vsig10l2 (V-set and immunoglobulin domain containing 10 like 2)

Genes annotated directly: located in, IEA; ISO (21):
- Actg1 (actin, gamma, cytoplasmic 1)
- Itgb3 (integrin beta 3)
- Gab1 (growth factor receptor bound protein 2-associated protein 1)
- Dsc3 (desmocollin 3)
- Actb (actin, beta)
- Cldn2 (claudin 2)
- Clic4 (chloride intracellular channel 4)
- Wdr1 (WD repeat domain 1)
- Pak2 (p21 (RAC1) activated kinase 2)
- Dlg1 (discs large MAGUK scaffold protein 1)
- Ctnna1 (catenin alpha 1)
- Flot1 (flotillin 1)
- Pecam1 (platelet/endothelial cell adhesion molecule 1)
- Actn1 (actinin, alpha 1)
- Apold1 (apolipoprotein L domain containing 1)
- Ptpru (protein tyrosine phosphatase receptor type U)
- Sdccag8 (serologically defined colon cancer antigen 8)
- Stx3 (syntaxin 3)
- Esam (endothelial cell-specific adhesion molecule)
- Nphs2 (nephrosis 2, podocin)
- Cops3 (COP9 signalosome subunit 3)

Genes annotated directly: located in, ISS; ISO (9):
Ahi1 Ceacam1 Dnmbp Flna Nphp1 Pak1 Ptprj Tenm2 Tiam1

Genes annotated directly: located in, ISO (15):
- Ilk (integrin linked kinase)
- Gria1 (glutamate receptor, ionotropic, AMPA1 (alpha 1))
- Tek (TEK receptor tyrosine kinase)
- Cdc42bpa (CDC42 binding protein kinase alpha)
- Pdzd2 (PDZ domain containing 2)
- Cldn4 (claudin 4)
- Dlg4 (discs large MAGUK scaffold protein 4)
- Cldn13 (claudin 13)
- Fat1 (FAT atypical cadherin 1)
- Slc5a1 (solute carrier family 5 (sodium/glucose cotransporter), member 1)
- Ptprk (protein tyrosine phosphatase receptor type K)
- Aqp7 (aquaporin 7)
- Ceacam2 (CEA cell adhesion molecule 2)
- Map2k2 (mitogen-activated protein kinase kinase 2)
- Poldip2 (polymerase (DNA-directed), delta interacting protein 2)

Genes annotated directly: located in, IEA (5):
- Dsg2 (desmoglein 2)
- Dll1 (delta like canonical Notch ligand 1)
- Jam2 (junction adhesion molecule 2)
- Ctnnal1 (catenin alpha like 1)
- Vinac1 (vinculin/alpha-catenin family member 1)

Genes annotated directly: located in, ISS; IEA; ISO (11):
Mapk15, Src, Prkcz, Rpgrip1l, Fscn1, Grhl2, Krit1, Pkp4, Rap1b, Nphp4, Ect2

Genes annotated directly: is active in, IBA | located in, IEA; ISO (4):
- Magi1 (membrane associated guanylate kinase, WW and PDZ domain containing 1)
- Rasip1 (Ras interacting protein 1)
- Igsf11 (immunoglobulin superfamily, member 11)
- Myadm (myeloid-associated differentiation marker)

Genes annotated directly: located in, ISO; IEA (5):
Slc2a1, Ajuba, Itgb1, Cdh24, F11r

Identifier: GO:0005911
Synonyms: intercellular junction
Parent terms: is a anchoring junction
Child terms with annotated genes: adherens junction (188); fascia adherens (13); gap junction (32); desmosome (33); paranodal junction (12); filtration diaphragm (11); apical junction complex (181); cell-cell contact zone (93); intercellular canaliculus (10); apical ectoplasmic specialization (5); basal ectoplasmic specialization (3); tight junction (163)
